microRNA set: GO0014050 negative regulation of glutamate secretion
Species: Rattus norvegicus
Database: miEAA, miRWalk GO mature

microRNAs (4):
rno-miR-342-3p rno-miR-150-5p rno-miR-34a-5p rno-miR-290
